nuclear transcription factor complex (GO:0044798)
Caenorhabditis elegans, WormEnrichr library Coexpression Predicted GO Cellular Component 2018

Set type: genes predicted for the term from their co-expression with genes already linked to it

Genes (112):
arl-3 jnk-1 mec-8 unc-1 lin-39 pag-3 atf-2 twf-2 exc-7 apl-1 ptp-1 unc-5 elt-3 unc-6 ceh-48 ceh-27 sup-37 egl-46 B0198.3 asd-2 fmi-1 kin-29 gldi-4 somi-1 tsp-17
jmjd-3.1 rhgf-2 dex-1 lgl-1 inpp-1 vab-23 syg-2 daf-3 saeg-2 ldb-1 ceh-34 magi-1 lim-7 cmk-1 sem-4 elt-6 daf-19 ceh-30 kin-20 dlg-1 sax-3 plx-2 che-2 F47G4.4 dma-1
unc-30 ttx-1 mab-9 ceh-6 vab-3 coh-1 C56G2.4 lin-10 ift-20 hbl-1 bam-2 sfrp-1 nab-1 his-41 che-12 ftt-2 lad-2 ceh-37 syd-9 unc-73 plr-1 wrk-1 unc-86 ebax-1 ast-1
hlh-30 zag-1 alg-1 pros-1 myrf-2 sol-1 ceh-22 frm-2 dyf-1 dsh-1 ceh-31 hlb-1 ceh-20 mapk-15 syg-1 smp-1 ptrn-1 unc-115 unc-3 nsy-4 sad-1 klc-2 dyf-18 his-71 pmk-3
sup-12 pha-4 egl-30 alr-1 hpk-1 rabr-1 pat-9 gid-2 tbx-2 cgef-1 syd-2 grdn-1
